Organism: Danio rerio
Source: FishEnrichr library GO Biological Process GeneRIF
Set type: genes linked to the term through PubMed papers that mention both

Genes (10):
axin1, axin2, crb1, crb2a, crb2b, dmxl2, marchf8, pals1a, vcla, vclb

Gene list: regulation of cell-cell adhesion (GO:0022407)
